Organism: Bos taurus
Source: Gene Ontology annotations
Aspect: molecular function
Evidence codes: IBA biological aspect of ancestor; IEA electronic annotation; ISS sequence or structural similarity

Genes annotated directly (7):
- ATP5F1A (ATP synthase F1 subunit alpha): contributes to, IBA; IEA | enables, IEA
- ATP5F1C (ATP synthase F1 subunit gamma): contributes to, IBA; IEA | enables, IEA
- ATP5F1D (ATP synthase F1 subunit delta): contributes to, IBA; IEA | enables, IEA
- ATP5PB (ATP synthase peripheral stalk-membrane subunit b): contributes to, ISS (part of proton-transporting ATP synthase complex); IBA
- ATP5PD (ATP synthase peripheral stalk subunit d): contributes to, IBA; IEA
- ATP6 (ATP synthase F0 subunit 6): contributes to, IBA; IEA
- ATP8 (ATP synthase F0 subunit 8): contributes to, IBA; IEA

Genes annotated directly: contributes to, IBA | enables, IEA (4):
- ATP5F1B (ATP synthase F1 subunit beta)
- ATP5F1E (ATP synthase F1 subunit epsilon)
- ATP5PO (ATP synthase peripheral stalk subunit OSCP)
- LOC132345003 (ATP synthase subunit epsilon, mitochondrial-like)

Genes annotated directly: contributes to, IBA (7):
A0A3Q1M7G3, ATP5ME, ATP5MF, ATP5MG, LOC132343201, LOC132345191, LOC788745

GO term: proton-transporting ATP synthase activity, rotational mechanism
Enables the synthesis of ATP from ADP and phosphate by the transfer of protons from one side of a membrane to the other by a rotational mechanism driven by a gradient according to the reaction: ADP + phosphate + 5 H+(out) => ATP + H2O + 4 H+(in).
Identifier: GO:0046933
Synonyms: hydrogen ion transporting ATP synthase activity, rotational mechanism
Parent terms: is a proton channel activity; is a ligase activity
